# serine racemase activity

Organism: Sus scrofa
Source: Gene Ontology annotations
Aspect: molecular function
Evidence codes: IBA biological aspect of ancestor; IEA electronic annotation

Catalysis of the reaction: L-serine = D-serine.

Genes annotated directly (1):
- SGSM2 (small G protein signaling modulator 2): enables, IBA; IEA

Identifier: GO:0030378
Parent terms: is a amino-acid racemase activity
